Organism: Danio rerio
Source: Alliance of Genome Resources disease annotations
Evidence codes: IEA electronic annotation

Associated genes (1):
- shq1 (SHQ1, H/ACA ribonucleoprotein assembly factor): implicated via orthology, IEA based on SHQ1 (Hsa)

Disease: dystonia 35, childhood-onset
A dystonia characterized by the onset of a dystonic movement disorder in the first year of life that has material basis in compound heterozygous mutation in the SHQ1 gene on chromosome 3p13.
Identifier: DOID:0060955
Synonyms: DYT35
Parent terms: is a autosomal recessive disease; is a dystonia
